# negative regulation of arginine catabolic process

Organism: Bos taurus
Source: Gene Ontology annotations
Aspect: biological process
Evidence codes: IEA electronic annotation

Any process that stops, prevents or reduces the frequency, rate or extent of arginine catabolic process.

Genes annotated directly (1):
- ATP2B4 (ATPase plasma membrane Ca2+ transporting 4): involved in, IEA

Identifier: GO:1900082
Synonyms: down regulation of arginine breakdown; down regulation of arginine catabolic process; down regulation of arginine catabolism; down regulation of arginine degradation; down-regulation of arginine breakdown; down-regulation of arginine catabolic process
Parent terms: is a negative regulation of amine catabolic process; is a negative regulation of amino acid metabolic process; is a negative regulation of small molecule metabolic process; is a regulation of arginine catabolic process
Regulates: negatively regulates L-arginine catabolic process
